GO term: maturation of 5S rRNA
Species: Rattus norvegicus
Database: Gene Ontology annotations
Description: Any process involved in the maturation of a precursor 5S ribosomal RNA (rRNA) molecule into a mature 5S rRNA molecule.
Identifier: GO:0000481
Parent terms: is a rRNA processing
Aspect: biological process
Evidence codes: IBA biological aspect of ancestor

Genes annotated directly (1):
- Sart1 (spliceosome associated factor 1, recruiter of U4/U6.U5 tri-snRNP): involved in, IBA
